urogenital system development
Bos taurus, Gene Ontology annotations

The process whose specific outcome is the progression of the urogenital system over time, from its formation to the mature structure.

Identifier: GO:0001655
Parent terms: is a system development; is a animal gross anatomical part developmental process
Child terms with annotated genes: prostate gland development (4)
Aspect: biological process
Evidence codes: IBA biological aspect of ancestor; IEA electronic annotation; ISS sequence or structural similarity

Genes annotated directly (6):
- OSR2 (odd-skipped related transciption factor 2): involved in, IBA
- EPHB2 (EPH receptor B2): involved in, IEA
- OSR1 (odd-skipped related transcription factor 1): involved in, ISS; IBA; IEA
- NKX3-1 (NK3 homeobox 1): involved in, IEA
- ACVR1 (activin A receptor type 1): involved in, ISS
- FOXB1 (forkhead box B1): involved in, IEA

Further genes annotated to more specific terms (3):
- CRIP1 (cysteine rich protein 1)
- PSAP (prosaposin)
- SOX9 (SRY-box transcription factor 9)
